increased heart right atrium size
Mus musculus, Mouse Genome Informatics, Mammalian Phenotype annotations of single-gene genotypes

increased size of the right upper chamber of the heart

Identifier: MP:0008727
Synonyms: enlarged heart right atrium; enlarged right atrium; giant right atrium; increased cardiac right atrium size; increased heart RA size; increased heart right atrial size
Parent terms: is a abnormal heart right atrium morphology; is a increased heart atrium size
Child terms with annotated genes: increased heart right atrium weight (1)

Genes whose perturbation gives this phenotype (11):
- bd (bradypneic): bd/bd PMID:893991
- Carm1 (coactivator-associated arginine methyltransferase 1): Carm1<m9Bei>/Carm1<m9Bei> PMID:35736367
- Gata5 (GATA binding protein 5): Gata5<tm1.2Nemr>/Gata5<tm1.2Nemr> PMID:21633169
- Hif3a (hypoxia inducible factor 3, alpha subunit): Hif3a<tm1Mym>/Hif3a<tm1Mym> PMID:18070924
- Irx4 (Iroquois homeobox 4): Irx4<tm1Jse>/Irx4<tm1Jse> PMID:11238910
- Klf3 (Kruppel-like transcription factor 3 (basic)): Klf3<m1Cmhd>/Klf3<+> PMID:23874215; Klf3<Gt(XS0187)Wtsi>/Klf3<Gt(XS0187)Wtsi> PMID:23874215; Klf3<Gt(CH0516)Wtsi>/Klf3<Gt(CH0516)Wtsi> PMID:23874215
- Pikfyve (phosphoinositide kinase, FYVE type zinc finger containing): Pikfyve<Gt(AT0926)Wtsi>/Pikfyve<Gt(AT0926)Wtsi> PMID:23047693
- Prickle1 (prickle planar cell polarity protein 1): Prickle1<tm1.2Asw>/Prickle1<tm1.2Asw> PMID:25190059
- Raf1 (Raf1 proto-oncogene, serine/threonine kinase): Raf1<tm1.1Bgn>/Raf1<+> PMID:21339642
- Sema3d (sema domain, immunoglobulin domain (Ig), short basic domain, secreted, (semaphorin) 3D): Sema3d<tm1.1Joe>/Sema3d<tm1.1Joe> PMID:23685842
- Tcf21 (transcription factor 21): Tcf21<tm2Eno>/Tcf21<tm2Eno> PMID:22573622
